GO term: odorant binding
Species: Danio rerio
Database: Gene Ontology annotations
Description: Binding to an odorant, any substance capable of stimulating the sense of smell.
Identifier: GO:0005549
Parent terms: is a binding
Child terms with annotated genes: pheromone binding (2)
Aspect: molecular function
Evidence codes: IBA biological aspect of ancestor

Genes annotated directly: enables, IBA (85):
or30bt1, or64b4, or64b1, or42b1, or42d2, or92a7, or62a2, or80a9, or30bu1, or62b4, or64e1, or42a1, or41a3, or62a3, or42a4, or71as2, or30bt3, or91a1, or60a1, or90a1, or42a5, or41a1, or42a6, or21.49, or70a16,
zgc:194312, or61a1, or90b2, or6at1, or71ar1, or80a1, or42b2, or61c2, or90d3, or71aq2, or70a7, or80a6, or62b5, or64d1, or42a2, or64b3, or91a3, or64f1, or62a1, or70a13, or71aq1, or90d2, or71at1, or70a11, or63b1,
or62c4, or109-6, or70a14, or70a4, or70a3, or92a2, or42e2, or80a2, or30bt5, or70a5, or80a4, or80a3, or61c3, or80a11, si:dkey-92k1.9, or64g2, or70b1, or71as1, or62c1, or95a1, or62c2, or80a8, or80a7, or62b2, or62b3,
or61c1, or80a5, or61b1, or70a15, or64a1, or42e3, or62c6, or80a13, or90j1, or92a4

Further genes annotated to more specific terms (2):
ora1, ora2
